# photosystem II oxygen evolving complex assembly

Organism: Arabidopsis thaliana
Source: Gene Ontology annotations
Aspect: biological process
Evidence codes: IBA biological aspect of ancestor; IEP expression pattern; IMP mutant phenotype

The aggregation, arrangement and bonding together of a set of components to form the oxygen evolving complex (OEC) of photosystem II on a thylakoid membrane. The OEC protects the calcium-4 manganese-5 oxide cluster which is bound to the D1 and CP43 proteins. The exact protein composition of the OEC varies between cyanobacteria and plants, and in plants consists of three extrinsic nuclear-encoded polypeptides: PsbO, PsbP and PsbQ.

Genes annotated directly (3):
- AT1G64150 (Uncharacterized protein family (UPF0016)): acts upstream of or within, IMP PMID:27020959
- LPA1 (tetratricopeptide repeat (TPR)-containing protein): acts upstream of or within, IMP PMID:16531500 | involved in, IBA
- PSBR (photosystem II subunit R): acts upstream of or within, IEP PMID:16282331 | involved in, IBA

Identifier: GO:0010270
Synonyms: OEC (PSII) ASSEMBLY
Parent terms: is a photosystem II assembly
